Organism: Homo sapiens
Source: miEAA, miRTarBase mature

microRNAs (31):
- hsa-miR-613
- hsa-miR-6769b-3p
- hsa-miR-4763-3p
- hsa-miR-1-3p
- hsa-miR-4736
- hsa-miR-873-5p
- hsa-miR-1271-5p
- hsa-miR-664b-3p
- hsa-miR-4723-3p
- hsa-miR-4326
- hsa-miR-7111-3p
- hsa-miR-6780a-3p
- hsa-miR-182-5p
- hsa-miR-7150
- hsa-miR-301b-5p
- hsa-miR-1283
- hsa-miR-206
- hsa-miR-96-5p
- hsa-miR-4694-3p
- hsa-miR-4653-5p
- hsa-miR-3183
- hsa-miR-6817-3p
- hsa-miR-522-3p
- hsa-miR-1207-5p
- hsa-miR-301a-5p
- hsa-miR-224-3p
- hsa-miR-6881-3p
- hsa-miR-579-3p
- hsa-miR-146a-3p
- hsa-miR-3921
- hsa-miR-4436b-3p

microRNA set: ZNF185
